Organism: Aspergillus nidulans FGSC A4
Source: Gene Ontology annotations
Aspect: molecular function
Evidence codes: IEA electronic annotation

Genes annotated directly (3):
- adk1 (adenylate kinase ADK1): enables, IEA
- ANIA_00259 (adenylate kinase ADK2): enables, IEA
- ura6 (uridylate kinase ura6): enables, IEA

Further genes annotated to more specific terms (12):
ANIA_00556, ANIA_01296, ANIA_02272, ANIA_03619, ANIA_05751, ANIA_07502, ANIA_08213, ANIA_08860, ANIA_10188, clp1, grc3, swoH

GO term: nucleobase-containing compound kinase activity
Catalysis of the transfer of a phosphate group, usually from ATP or GTP, to a nucleobase, nucleoside, nucleotide or polynucleotide substrate.
Identifier: GO:0019205
Parent terms: is a kinase activity
Child terms with annotated genes: nucleoside diphosphate kinase activity (1); nucleoside kinase activity (2); nucleoside triphosphate adenylate kinase activity (1); deoxynucleoside phosphate kinase activity, ATP as phosphate donor (1); nucleoside monophosphate kinase activity (7); polynucleotide 5'-hydroxyl-kinase activity (4)
